Organism: Homo sapiens
Source: Enrichr library Rummagene signatures
Set type: gene sets mined from supplementary tables of open-access papers
Resource: https://rummagene.com/

Labelled down (17):
ABCA1, ALDOC, CBS, GALNT11, GCNT4, GPT2, GSTM1, GSTM5, GUCY1A1, GUCY1B1, MAT1A, OAT, PC, PDE10A, PFKM, PTEN, SLC7A11

Gene set: PMC4419158-11306 2014 721 MOESM1 ESM.xlsx-Table S13-Table S13A Differentially Expressed Recon 1 Genes Genes Significantly Lower Expressed In CCRF-CEM Compared To Molt-4 Cells Down-Regulated
Study: PMC4419158
